Organism: Mus musculus
Source: Rat Genome Database disease ontology annotations
Evidence codes: IAGP association of genotype and phenotype; ISO sequence orthology

Genes annotated directly (1):
- Ercc2 (excision repair cross-complementing rodent repair deficiency, complementation group 2): IAGP from MouseDO; ISO from ClinVar PMID:11335038

Further genes annotated to more specific terms (4):
Ercc3 Gtf2h5 Cirop Mplkip

Disease: photosensitive trichothiodystrophy
A trichothiodystrophy characterized by skin that is extremely sensitive to ultraviolet (UV) rays from sunlight.
Identifier: DOID:2960
Synonyms: photosensitive trichothiodystrophies; sulfur-deficient brittle hair syndrome; Tay syndrome; trichothiodystrophy with congenital ichthyosis; trichothiodystrophy with sun sensitivity; TTD-P
Parent terms: is a trichothiodystrophy; is a photosensitivity disease
Child terms with annotated genes: photosensitive trichothiodystrophy 2 (1); photosensitive trichothiodystrophy 3 (1); photosensitive trichothiodystrophy 1 (4)
